microRNA set: inositol tetrakisphosphate 1-kinase activity (GO:0047325)
Species: Homo sapiens
Database: miEAA, GO Annotations indirect mature

microRNAs (6):
hsa-miR-6872-3p, hsa-miR-218-5p, hsa-miR-421, hsa-miR-6746-3p, hsa-miR-6744-5p, hsa-miR-4537
